# Granulocyte, Blood, Chronic myeloid leukemia

Organism: Homo sapiens
Source: CellMarker 2.0
Tissue: Blood
Condition: Chronic myeloid leukemia

Marker genes (1):
- ITGAM (integrin subunit alpha M): experiment (PMID 33168949)

Cell Ontology: CL:0000094
Papers: Characterization of p190-Bcr-Abl chronic myeloid leukemia reveals specific signaling pathways and therapeutic targets. Leukemia 2020 (PMID 33168949)
